Phenotype: Toe joint contracture
Species: Homo sapiens
Database: Human Phenotype Ontology gene annotations
Description: Lack of full passive range of motion (restrictions in flexion, extension, or other movements) of a toe joint resulting from structural changes of non-bony tissues, such as muscles, tendons, ligaments, joint capsules and/or skin.
Identifier: HP:0034675
Parent terms: is a Abnormal toe morphology
Child terms with annotated genes: Flexion contracture of toe (34)

Genes with this phenotype in their diseases (1):
- RYR3 (ryanodine receptor 3): congenital myopathy 20 (OMIM:620310, 1/2)

Further genes annotated to more specific terms (34):
- TBC1D2B (TBC1 domain family member 2B)
- ERLIN2 (ER lipid raft associated 2)
- JUP (junction plakoglobin)
- EIF5A (eukaryotic translation initiation factor 5A)
- FGFR3 (fibroblast growth factor receptor 3)
- ERCC1 (ERCC excision repair 1, endonuclease non-catalytic subunit)
- PHF6 (PHD finger protein 6)
- SCARF2 (scavenger receptor class F member 2)
- PSMB8 (proteasome 20S subunit beta 8)
- HSPG2 (heparan sulfate proteoglycan 2)
- MMP2 (matrix metallopeptidase 2)
- MYH3 (myosin heavy chain 3)
- FBN2 (fibrillin 2)
- PPP2R5D (protein phosphatase 2 regulatory subunit B'delta)
- LIFR (LIF receptor subunit alpha)
- SLC29A3 (solute carrier family 29 member 3)
- CTDP1 (CTD phosphatase 1)
- NT5C2 (5'-nucleotidase, cytosolic II)
- AMER1 (APC membrane recruitment protein 1)
- TGFB3 (transforming growth factor beta 3)
- FHL1 (four and a half LIM domains 1)
- FBN1 (fibrillin 1)
- FLNA (filamin A)
- PRG4 (proteoglycan 4)
- GLI3 (GLI family zinc finger 3)
- CTSC (cathepsin C)
- DSP (desmoplakin)
- PIGN (phosphatidylinositol glycan anchor biosynthesis class N)
- CHRNG (cholinergic receptor nicotinic gamma subunit)
- IPO8 (importin 8)
- PIEZO2 (piezo type mechanosensitive ion channel component 2)
- BCOR (BCL6 corepressor)
- MYL11 (myosin light chain 11)
- NOD2 (nucleotide binding oligomerization domain containing 2)
